# MS436

Organism: Homo sapiens
Source: Probes & Drugs

Targets (8):
- CREBBP (CREB binding lysine acetyltransferase): biochemical pActivity 5.66
- BRD3 (bromodomain containing 3): inhibitor; biochemical pActivity 6.92; cellular pActivity 5.31
- KAT2B (lysine acetyltransferase 2B): biochemical pActivity 5.26
- SMARCA4 (SWI/SNF related BAF chromatin remodeling complex subunit ATPase 4): biochemical pActivity 5.1
- BRD7 (bromodomain containing 7): biochemical pActivity 5.57
- BAZ2B (bromodomain adjacent to zinc finger domain 2B): biochemical pActivity 5.48
- BRD4 (bromodomain containing 4): inhibitor; biochemical pActivity 7.41; cellular pActivity 5.42
- BPTF (bromodomain PHD finger transcription factor): biochemical pActivity 5.22
